Organism: Mus musculus
Source: miEAA, GO Annotations indirect mature

microRNAs (12):
- mmu-miR-194-5p
- mmu-miR-204-5p
- mmu-miR-211-5p
- mmu-miR-3084-3p
- mmu-miR-3473c
- mmu-miR-466f-3p
- mmu-miR-466m-3p
- mmu-miR-466o-3p
- mmu-miR-466q
- mmu-miR-467f
- mmu-miR-669c-3p
- mmu-miR-741-3p

microRNA set: tryptophan catabolic process to kynurenine (GO:0019441)
